# abnormal inferior vena cava morphology

Organism: Mus musculus
Source: Mouse Genome Informatics, Mammalian Phenotype annotations of single-gene genotypes

any structural anomaly of the principal vein draining blood from the lower portion of the body

Genes whose perturbation gives this phenotype (51):
- Camsap3 (calmodulin regulated spectrin-associated protein family, member 3): Camsap3<tm1a(EUCOMM)Wtsi>/Camsap3<tm1a(EUCOMM)Wtsi>
- Foxh1 (forkhead box H1): Foxh1<b2b2662Clo>/Foxh1<b2b2662Clo>
- Actn4 (actinin alpha 4): Actn4<tm1a(EUCOMM)Wtsi>/Actn4<tm1a(EUCOMM)Wtsi>
- Ap1b1 (adaptor protein complex AP-1, beta 1 subunit): Ap1b1<b2b1660Clo>/Ap1b1<b2b1660Clo>
- Drc1 (dynein regulatory complex subunit 1): Drc1<b2b1654Clo>/Drc1<b2b1654Clo>
- Tcf7l2 (transcription factor 7 like 2, T cell specific, HMG box): Tcf7l2<tm1a(EUCOMM)Wtsi>/Tcf7l2<tm1a(EUCOMM)Wtsi>
- b2b2025Clo: b2b2025Clo/b2b2025Clo
- Sh3pxd2a (SH3 and PX domains 2A): Sh3pxd2a<tm1b(EUCOMM)Wtsi>/Sh3pxd2a<tm1b(EUCOMM)Wtsi>
- Flvcr2 (feline leukemia virus subgroup C cellular receptor 2): Flvcr2<tm1a(EUCOMM)Hmgu>/Flvcr2<tm1a(EUCOMM)Hmgu>
- Dema1 (DPM1 ER membrane anchor 1): 1700093K21Rik<b2b3025Clo>/1700093K21Rik<b2b3025Clo>
- Ccdc39 (coiled-coil domain containing 39): Ccdc39<b2b2025.1Clo>/Ccdc39<b2b2025.1Clo>
- Dnaaf3 (dynein, axonemal assembly factor 3): Dnaaf3<b2b1739Clo>/Dnaaf3<b2b1739Clo>
- Plxnd1 (plexin D1): Plxnd1<b2b553Clo>/Plxnd1<b2b553Clo>
- Tbx3 (T-box 3): Tbx3<tm2.1Moon>/Tbx3<tm2.1Moon> PMID:22203979
- b2b2350Clo: b2b2350Clo/b2b2350Clo
- Dnah11 (dynein, axonemal, heavy chain 11): Dnah11<iv>/Dnah11<iv> PMID:1638728; Dnah11<b2b1775Clo>/Dnah11<b2b1775Clo>
- Zic3 (zinc finger protein of the cerebellum 3): Zic3<tm1Bca>/Y PMID:23184148; Zic3<tm1Bca>/Zic3<tm1Bca> PMID:23184148
- Smg9 (SMG9 nonsense mediated mRNA decay factor): Smg9<tm1b(EUCOMM)Wtsi>/Smg9<tm1b(EUCOMM)Wtsi>
- Cplane2 (ciliogenesis and planar polarity effector 2): Cplane2<b2b2804Clo>/Cplane2<b2b2804Clo>
- Morc2a (microrchidia 2A): Morc2a<em1(IMPC)Wtsi>/Morc2a<em1(IMPC)Wtsi>
- Dync2h1 (dynein cytoplasmic 2 heavy chain 1): Dync2h1<b2b414Clo>/Dync2h1<b2b414Clo>
- Cep290 (centrosomal protein 290): Cep290<b2b1454Clo>/Cep290<b2b1454Clo>
- Tbc1d32 (TBC1 domain family, member 32): Tbc1d32<b2b2284Clo>/Tbc1d32<b2b2284Clo>
- Dnah5 (dynein, axonemal, heavy chain 5): Dnah5<hlb612>/Dnah5<hlb612> PMID:18037990; Dnah5<b2b016Clo>/Dnah5<b2b016Clo>; Dnah5<b2b1537Clo>/Dnah5<b2b1537Clo>; 1 more
- Prkab1 (protein kinase, AMP-activated, beta 1 non-catalytic subunit): Prkab1<tm1a(KOMP)Wtsi>/Prkab1<tm1a(KOMP)Wtsi>
- Hmgxb3 (HMG box domain containing 3): Hmgxb3<tm1a(EUCOMM)Wtsi>/Hmgxb3<tm1a(EUCOMM)Wtsi>
- b2b386.1Clo: b2b386.1Clo/b2b386.1Clo
- Psph (phosphoserine phosphatase): Psph<tm1a(EUCOMM)Hmgu>/Psph<tm1a(EUCOMM)Hmgu>
- Cited2 (Cbp/p300-interacting transactivator, with Glu/Asp-rich carboxy-terminal domain, 2): Cited2<tm1Bha>/Cited2<tm1Bha> PMID:15475956
- b2b2696Clo: b2b2696Clo/b2b2696Clo
- Xpnpep1 (X-prolyl aminopeptidase (aminopeptidase P) 1, soluble): Xpnpep1<tm1a(KOMP)Wtsi>/Xpnpep1<tm1a(KOMP)Wtsi>
- Pthlh (parathyroid hormone-like peptide): Pthlh<tm1a(KOMP)Wtsi>/Pthlh<tm1a(KOMP)Wtsi>
- Auts2 (autism susceptibility candidate 2): Auts2<em1(IMPC)Wtsi>/Auts2<em1(IMPC)Wtsi>
- b2b2821Clo: b2b2821Clo/b2b2821Clo
- Cog6 (component of oligomeric golgi complex 6): Cog6<tm1a(EUCOMM)Wtsi>/Cog6<tm1a(EUCOMM)Wtsi>
- Daw1 (dynein assembly factor with WDR repeat domains 1): Daw1<b2b1584Clo>/Daw1<b2b1584Clo>
- b2b2696.1Clo: b2b2696.1Clo/b2b2696.1Clo
- Lefty1 (left right determination factor 1): Lefty1<tm1Hmd>/Lefty1<tm1Hmd> PMID:9708731
- b2b1801Clo: b2b1801Clo/b2b1801Clo
- Cfc1 (cryptic, EGF-CFC family member 1): Cfc1<b2b970Clo>/Cfc1<b2b970Clo>
- Ift74 (intraflagellar transport 74): Ift74<b2b796Clo>/Ift74<b2b796Clo>
- Col4a2 (collagen, type IV, alpha 2): Col4a2<em1(IMPC)Wtsi>/Col4a2<em1(IMPC)Wtsi>
- Trim45 (tripartite motif-containing 45): Trim45<tm1a(KOMP)Wtsi>/Trim45<tm1a(KOMP)Wtsi>
- Dnaaf4 (dynein axonemal assembly factor 4): Dnaaf4<b2b811.1Clo>/Dnaaf4<b2b811.1Clo> PMID:23872636
- b2b2059Clo: b2b2059Clo/b2b2059Clo
- Lefty2 (left-right determination factor 2): Lefty2<tm2Hmd>/Lefty2<tm2Hmd> PMID:11703930
- Anks6 (ankyrin repeat and sterile alpha motif domain containing 6): Anks6<b2b1801.1Clo>/Anks6<b2b1801.1Clo>
- Prmt7 (protein arginine N-methyltransferase 7): Prmt7<tm1a(EUCOMM)Wtsi>/Prmt7<tm1a(EUCOMM)Wtsi>
- Zmynd11 (zinc finger, MYND domain containing 11): Zmynd11<em1(IMPC)Wtsi>/Zmynd11<em1(IMPC)Wtsi>
- Cyp2c23 (cytochrome P450, family 2, subfamily c, polypeptide 23): b2b386Clo/b2b386Clo
- Mybphl (myosin binding protein H-like): Mybphl<tm1b(KOMP)Wtsi>/Mybphl<tm1b(KOMP)Wtsi>

Further genes annotated to more specific terms (27):
- Ehbp1l1 (EH domain binding protein 1-like 1)
- Tent5c (terminal nucleotidyltransferase 5C)
- 1700067K01Rik (RIKEN cDNA 1700067K01 gene)
- Cfap45 (cilia and flagella associated protein 45)
- Fuz (fuzzy planar cell polarity protein)
- Brd2 (bromodomain containing 2)
- Dnai1 (dynein axonemal intermediate chain 1)
- b2b2101Clo
- Trappc9 (trafficking protein particle complex 9)
- Pdgfra (platelet derived growth factor receptor, alpha polypeptide)
- Tulp4 (TUB like protein 4)
- Adamts3 (ADAM metallopeptidase with thrombospondin type 1 motif 3)
- Setd5 (SET domain containing 5)
- b2b1929Clo
- Pierce1 (piercer of microtubule wall 1)
- H13 (histocompatibility 13)
- B9d2 (B9 protein domain 2)
- Rpgrip1l (Rpgrip1-like)
- Odad2 (outer dynein arm docking complex subunit 2)
- Adcy9 (adenylate cyclase 9)
- Celf4 (CUGBP, Elav-like family member 4)
- Psme4 (proteasome (prosome, macropain) activator subunit 4)
- Zic2 (zinc finger protein of the cerebellum 2)
- Ift27 (intraflagellar transport 27)
- Cfap53 (cilia and flagella associated protein 53)
- Cmip (c-Maf inducing protein)
- Chtop (chromatin target of PRMT1)

Identifier: MP:0006063
Synonyms: abnormal inferior caval vein morphology; abnormal IVC morphology
Parent terms: is a abnormal vena cava morphology
Child terms with annotated genes: dual inferior vena cava (40); absent intrahepatic inferior vena cava segment (6); abnormal inferior vena cava topology (6); absent inferior vena cava (1)
